Gene set: LINC02470
Species: Homo sapiens
Database: Enrichr library lncHUB lncRNA Co-Expression
Set type: genes whose expression correlates most with the named gene across public RNA-seq samples
Resource: https://amp.pharm.mssm.edu/lnchub/

Genes (99):
ADGRE2, AGO4, ARL17A, ARRDC5, ATAD5, ATG16L2, ATP8B4, BAHCC1, BIN2, C11orf21, CARD8, CCDC200, CCDC62, CD33, CD38, CD69, CD84, CD96, CHST12, CLEC12A, CLEC12B, CLEC2A, CNTRL, CSF3R, DCANP1,
DOCK2, DOCK8, DYTN, EBLN2, FAM186B, GAB3, GAPT, GCSAML, GFI1B, GOLGA8H, GOLGA8J, GOLGA8K, GOLGA8M, GOLGA8N, GOLGA8O, GOLGA8Q, GOLGA8R, GOLGA8S, GOLGA8T, GPR174, HNRNPH1, HSF5, HSH2D, IKZF1, INPP5D,
IRAK3, IRGM, ITGA4, KLRF2, LAT2, LINGO3, LRRC37A, MACROH2A1, MBNL1, MPHOSPH9, MYB, NCKAP1L, NFE2, NPIPB5, NPIPB8, NPIPB9, NUTM2G, OGT, OR13D1, OR14A16, P2RX1, PARVG, PDE7A, PIK3R6, PIKFYVE,
PLCB2, POLG2, PRAM1, PTPN7, RAB37, RASGRP4, RGS18, RSKR, S100Z, SEC31B, SEPTIN6, SLFN14, SPDYE8, SPDYE9, SPN, SPNS3, TEC, TEX52, TRIM58, TSPAN16, TSPAN32, TSSK4, TTC24, ZNF169
